# cytochrome-c oxidase deficiency disease

Organism: Saccharomyces cerevisiae S288C
Source: Alliance of Genome Resources disease annotations
Evidence codes: IEA electronic annotation; IMP mutant phenotype; ISS sequence or structural similarity

A mitochondrial metabolism disease that is characterized by deficiency of cytochrome c oxidase, myopathy, hepatomegaly, hypertrophic cardiomyopathy, lactic acidosis, and Leigh syndrome, and is caused by mutations related to oxidative phosphorylation.

Associated genes (14):
- AI4 (intron-encoded DNA endonuclease aI4): implicated via orthology, IEA based on mt:CoI (Dme)
- AI5_ALPHA (intron-encoded DNA endonuclease aI5 alpha): implicated via orthology, IEA based on mt:CoI (Dme)
- COA6 (Coa6p): implicated, IMP PMID:26669719; ISS based on COA6 (Hsa) PMID:26669719
- COX1 (cytochrome c oxidase subunit 1): implicated via orthology, IEA based on mt:CoI (Dme)
- COX10 (protoheme IX farnesyltransferase): implicated, ISS based on COX10 (Hsa) PMID:10767350 | implicated via orthology, IEA based on Cox10 (Mmu)
- COX13 (cytochrome c oxidase subunit VIa): implicated via orthology, IEA based on levy (Dme)
- COX18 (membrane insertase COX18): implicated via orthology, IEA based on COX18 (Hsa)
- COX4 (cytochrome c oxidase subunit IV): implicated via orthology, IEA based on COX5B (Dme)
- COX5A (cytochrome c oxidase subunit Va): implicated via orthology, IEA based on COX4 (Dme)
- COX5B (cytochrome c oxidase subunit Vb): implicated via orthology, IEA based on COX4 (Dme)
- COX6 (cytochrome c oxidase subunit VI): implicated via orthology, IEA based on COX5A (Dme)
- SCO1 (Cu-binding protein SCO1): implicated via orthology, IEA based on SCO1 (Hsa), SCO2 (Hsa), Sco1 (Mmu), Sco2 (Mmu), Scox (Dme)
- SCO2 (putative thioredoxin peroxidase SCO2): implicated via orthology, IEA based on SCO1 (Hsa), Sco1 (Mmu), Sco2 (Mmu), Scox (Dme)
- TRM5 (tRNA (guanine) methyltransferase): implicated, IMP PMID:26189817; ISS based on TRMT5 (Hsa) PMID:26189817

Further genes annotated to more specific terms (19):
- AIM22 (putative lipoate--protein ligase)
- ATP5 (F1F0 ATP synthase subunit 5)
- ATP6 (F1F0 ATP synthase subunit a)
- COX11 (Cox11p)
- COX12 (cytochrome c oxidase subunit VIb)
- COX15 (Cox15p)
- COX16 (Cox16p)
- COX20 (Cox20p)
- DPC29 (post-initiation translation factor DPC29)
- PCP1 (rhomboid protease PCP1)
- PET117 (Pet117p)
- PET191 (Pet191p)
- SDH1 (succinate dehydrogenase flavoprotein subunit SDH1)
- SDH3 (succinate dehydrogenase cytochrome b subunit SDH3)
- SDH9 (succinate dehydrogenase SDH9)
- SHH3 (protein SHH3)
- SHY1 (cytochrome oxidase assembly protein SHY1)
- SOD2 (superoxide dismutase SOD2)
- UGO1 (mitofusin complex protein UGO1)

Identifier: DOID:3762
Synonyms: complex IV deficiencies; complex IV deficiency; Cox Deficiencies; Cox Deficiency; cytochrome-c oxidase deficiencies; cytochrome-c oxidase deficiency
Parent terms: is a mitochondrial metabolism disease
Child terms with annotated genes: COX deficiency, infantile mitochondrial myopathy (4); mitochondrial complex IV deficiency nuclear type 23 (1); COX deficiency, benign infantile mitochondrial myopathy (13); Leigh disease (13)
